Disease: Wolf-Hirschhorn syndrome
Species: Caenorhabditis elegans
Database: Alliance of Genome Resources disease annotations
Description: A chromosomal deletion syndrome that is characterized by distinct craniofacial features, hypotonia and intellectual disability and has material basis in a hemizygous deletion of chromosome 4p16.3.
Identifier: DOID:0050460
Synonyms: 4p deletion syndrome; 4P PARTIAL MONOSOMY SYNDROME; 4p- Syndrome; CHROMOSOME 4p16.3 DELETION SYNDROME; chromosome 4p deletion syndrome; Chromosome 4p Monosomy
Parent terms: is a chromosomal deletion syndrome; is a Multiple Abnormalities
Evidence codes: IEA electronic annotation

Associated genes (3):
- igcm-4 (receptor protein-tyrosine kinase): implicated via orthology, IEA based on Fgfrl1 (Mmu)
- letm-1 (Mitochondrial proton/calcium exchanger protein): implicated via orthology, IEA based on Letm1 (Dme), MDM38 (Sce), YLH47 (Sce)
- met-1 (Histone-lysine N-methyltransferase): implicated via orthology, IEA based on Nsd2 (Mmu)
